Phenotype: cranial nerve
Species: Danio rerio
Database: ZFIN single-gene phenotypes, by affected structure or process
Description: Twelve pairs of cranial nerves exit/enter the cranium through openings in the skull. The nerves contain efferent axons with motor and glandular functions, as well as afferent axons from cranial ganglia with sensory functions. The nerves are numbered in a rostral to caudal sequence, with the exception of the lateral line nerves.
Identifier: ZFA:0000641
Synonyms: cranial nerves
Parent terms: is a nerve
Child terms with annotated genes: posterior lateral line nerve (32); cranial nerve VIII (7); cranial nerve I (8); cranial nerve VI (4); cranial nerve III (5); anterior lateral line nerve (3); cranial nerve II (84); cranial nerve X (18); cranial nerve IV (6); cranial nerve VII (9); cranial nerve IX (4); cranial nerve V (20); terminal nerve (3); cranial nerve root (1)
Aspect: zebrafish anatomy

Genes whose perturbation gives this phenotype (9):
- cdh4 (cadherin 4, type 1, R-cadherin (retinal)): (decreased size) WT + MO1-cdh4 ZDB-PUB-070212-33
- cep104 (centrosomal protein 104): (morphology) rw0Tg + CRISPR1-cep104 + CRISPR2-cep104 ZDB-PUB-190815-7; (morphology) rw0Tg + MO1-cep104 ZDB-PUB-190815-7
- chd7 (chromodomain helicase DNA binding protein 7): (motor neuron disorganized) AB + MO1-chd7 ZDB-PUB-120301-9; (motor neuron position) AB + MO1-chd7 ZDB-PUB-120301-9
- fbxw4 (F-box and WD repeat domain containing 4): (neoplastic) fbxw4<dhiD2Tg/dhiD2Tg> ZDB-PUB-090622-8; (neoplastic) fbxw4<dhi2058Tg/dhi2058Tg> ZDB-PUB-090622-8; (neoplastic) fbxw4<dhiD2Tg/+> ZDB-PUB-090622-8; 3 more
- fmr1 (fragile X messenger ribonucleoprotein 1): (position) WT + MO1-fmr1 + MO2-fmr1 ZDB-PUB-061031-11
- olfm2a (olfactomedin 2a): (morphology) rw0Tg + MO2-olfm2a ZDB-PUB-071129-2
- plk1 (polo-like kinase 1 (Drosophila)): (neuron projection physical object quality) plk1<hi1856Tg/hi1856Tg> ZDB-PUB-131121-26
- rtn4a (reticulon 4a): (morphology) WT + MO3-rtn4a ZDB-PUB-081203-27
- rtn4r (reticulon 4 receptor): (morphology) WT + MO1-rtn4r ZDB-PUB-081203-27; (morphology) WT + MO2-rtn4r ZDB-PUB-081203-27

Further genes annotated to more specific terms (160):
abhd11, abhd12, actr10, adam19b, adamts10, adgrg1, adgrg6, agrn, ahctf1, alcama, aldh1a2, aldh7a1, anos1a, apc, atoh7, atxn7, bdnf, bln, boc, boj, bysl, cd59a, cdh11, cdh2, cdh6,
cdk5, cdk5r1b, cdk5r2a, chn1, cln3, copa, csnk1a1, cxcl12a, cybb, cyfip2, dagla, dlx5a, dmbx1a, dpysl2b, dync1h1, egr2b, eif2b3, eif2b5, elf3, emx3, erbb2, erbb3b, esco2, exosc3, exosc9,
eya1, fbxl4, fgfr1a, foxd3, foxh1, fut8a, gbx2, gdf6a, gjd1a, gjd2a, gle1, gli1, gnl3, greb1l, hgfa, hnf1ba, htt, irx1a, irx7, islr2, kif11, kif1b, kif5aa, kifbp, kof,
lama1, lamb1a, lamc1, lef1, lepa, lepr, lifrb, loe, lrp2a, lrrn1, mak16, mdga2a, med12, meox1, met, mib1, mkn, mmachc, mmp14a, mmp25b, mob4, myo5b, ndrg4, nes, neurog1,
nox5, npc2.1, nptx2a, nrg1, olfm1a, olig2, opa1, pals1a, pax2a, pcdh17, pes1, plxna3, pofut1, pofut2, pofut3, polr1f, pou5f3, ppp1r12a, ptpra, rab10, rb1, rest, rgd, rgs4, robo2,
rrm2, rtn4b, sacs, scn1bb, sec63, sema3aa, sema3e, sf3b4, sfpq, si:ch211-170a17.1, six6a, six6b, slbp, slc16a2, slit1a, slit1b, slit2, smarca4a, smchd1, smo, snf8, sox10, sptan1, ssbp1, st8sia6,
stil, surf1, tcf12, tcf15, tpp1, tps, utp11, vcp, wnt1, wnt5b
